# PMC7136968-EMMM-12-e11466-s004.xlsx-GeneSets-AK DOWN - AK V NS GSE3108

Organism: Homo sapiens
Source: Enrichr library Rummagene signatures
Set type: gene sets mined from supplementary tables of open-access papers
Resource: https://rummagene.com/

Labelled down (59):
- ADIPOQ (adiponectin, C1Q and collagen domain containing)
- RAB3IP (RAB3A interacting protein)
- BOLA2 (bolA family member 2)
- CNTNAP3C (contactin associated protein family member 3C)
- OGN (osteoglycin)
- CNTNAP3B (contactin associated protein family member 3B)
- ADH1C (alcohol dehydrogenase 1C (class I), gamma polypeptide)
- DCUN1D1 (defective in cullin neddylation 1 domain containing 1)
- FCGBP (Fc gamma binding protein)
- FOLR1 (folate receptor alpha)
- ADH1A (alcohol dehydrogenase 1A (class I), alpha polypeptide)
- RGS12 (regulator of G protein signaling 12)
- CNTNAP3 (contactin associated protein family member 3)
- BTC (betacellulin)
- GJB4 (gap junction protein beta 4)
- CD207 (CD207 molecule)
- FABP7 (fatty acid binding protein 7)
- ADH1B (alcohol dehydrogenase 1B (class I), beta polypeptide)
- RAB3B (RAB3B, member RAS oncogene family)
- RPS19 (ribosomal protein S19)
- JCHAIN (joining chain of multimeric IgA and IgM)
- HSD3B1 (hydroxy-delta-5-steroid dehydrogenase, 3 beta- and steroid delta-isomerase 1)
- N4BP2L1 (NEDD4 binding protein 2 like 1)
- BLTP1 (bridge-like lipid transfer protein family member 1)
- HSD3B2 (hydroxy-delta-5-steroid dehydrogenase, 3 beta- and steroid delta-isomerase 2)
- RPL38 (ribosomal protein L38)
- SGCG (sarcoglycan gamma)
- HSD11B1 (hydroxysteroid 11-beta dehydrogenase 1)
- BOLA2B (bolA family member 2B)
- EGLN3 (egl-9 family hypoxia inducible factor 3)
- TMCO5A (transmembrane and coiled-coil domains 5A)
- SELENOP (selenoprotein P)
- CLDN11 (claudin 11)
- DLG2 (discs large MAGUK scaffold protein 2)
- RPL14 (ribosomal protein L14)
- POU2F3 (POU class 2 homeobox 3)
- SAPCD1 (suppressor APC domain containing 1)
- CCL27 (C-C motif chemokine ligand 27)
- RPL27A (ribosomal protein L27a)
- SCEL (sciellin)
- TMEFF2 (transmembrane protein with EGF like and two follistatin like domains 2)
- GATM (glycine amidinotransferase)
- APOE (apolipoprotein E)
- AHNAK (AHNAK nucleoprotein)
- SP8 (Sp8 transcription factor)
- GPLD1 (glycosylphosphatidylinositol specific phospholipase D1)
- SUSD2 (sushi domain containing 2)
- GATA3 (GATA binding protein 3)
- PDK4 (pyruvate dehydrogenase kinase 4)
- ANKRD33B (ankyrin repeat domain 33B)
- NDE1 (nudE neurodevelopment protein 1)
- EEF1D (eukaryotic translation elongation factor 1 delta)
- PREPL (prolyl endopeptidase like)
- KRT77 (keratin 77)
- YBX3 (Y-box binding protein 3)
- LEPR (leptin receptor)
- WIF1 (Wnt inhibitory factor 1)
- CYP4B1 (cytochrome P450 family 4 subfamily B member 1)
- GSN (gelsolin)

Study: PMC7136968, GSE3108
